# positive regulation of telomere maintenance via telomerase (GO:0032212)

Organism: Homo sapiens
Source: miEAA, GO Annotations indirect mature

microRNAs (806):
hsa-let-7a-5p hsa-let-7b-5p hsa-let-7c-5p hsa-let-7d-5p hsa-let-7e-5p hsa-let-7f-5p hsa-let-7g-5p hsa-let-7i-5p hsa-miR-1-3p hsa-miR-100-5p hsa-miR-101-3p hsa-miR-101-5p hsa-miR-103a-3p hsa-miR-106a-3p hsa-miR-106a-5p hsa-miR-106b-5p hsa-miR-10a-5p hsa-miR-10b-5p hsa-miR-1179 hsa-miR-1182 hsa-miR-1183 hsa-miR-1200 hsa-miR-1207-5p hsa-miR-122-5p hsa-miR-1226-3p
hsa-miR-1227-3p hsa-miR-1228-5p hsa-miR-1229-3p hsa-miR-122b-5p hsa-miR-1231 hsa-miR-1238-3p hsa-miR-124-3p hsa-miR-1244 hsa-miR-1245a hsa-miR-1255a hsa-miR-1255b-5p hsa-miR-125a-5p hsa-miR-125b-1-3p hsa-miR-125b-2-3p hsa-miR-125b-5p hsa-miR-1260b hsa-miR-1262 hsa-miR-1267 hsa-miR-1268a hsa-miR-1268b hsa-miR-1272 hsa-miR-1273h-5p hsa-miR-1277-5p hsa-miR-1279 hsa-miR-128-3p
hsa-miR-129-5p hsa-miR-1291 hsa-miR-1296-5p hsa-miR-1299 hsa-miR-1301-3p hsa-miR-1306-5p hsa-miR-1307-3p hsa-miR-130a-3p hsa-miR-130b-3p hsa-miR-132-3p hsa-miR-1321 hsa-miR-1322 hsa-miR-1324 hsa-miR-134-5p hsa-miR-138-5p hsa-miR-139-5p hsa-miR-141-3p hsa-miR-142-3p hsa-miR-142-5p hsa-miR-143-3p hsa-miR-143-5p hsa-miR-144-3p hsa-miR-1470 hsa-miR-148a-3p hsa-miR-148b-3p
hsa-miR-149-3p hsa-miR-149-5p hsa-miR-150-3p hsa-miR-151a-5p hsa-miR-152-3p hsa-miR-154-3p hsa-miR-155-5p hsa-miR-15a-5p hsa-miR-15b-5p hsa-miR-16-2-3p hsa-miR-16-5p hsa-miR-17-5p hsa-miR-181a-5p hsa-miR-181b-2-3p hsa-miR-181b-3p hsa-miR-181b-5p hsa-miR-181c-5p hsa-miR-181d-5p hsa-miR-1827 hsa-miR-183-3p hsa-miR-183-5p hsa-miR-185-3p hsa-miR-185-5p hsa-miR-186-3p hsa-miR-186-5p
hsa-miR-187-5p hsa-miR-18a-3p hsa-miR-18a-5p hsa-miR-18b-3p hsa-miR-18b-5p hsa-miR-1909-3p hsa-miR-190a-3p hsa-miR-1910-3p hsa-miR-1910-5p hsa-miR-1914-5p hsa-miR-1915-3p hsa-miR-192-5p hsa-miR-193b-3p hsa-miR-194-5p hsa-miR-195-3p hsa-miR-195-5p hsa-miR-196a-5p hsa-miR-196b-5p hsa-miR-197-3p hsa-miR-1972 hsa-miR-1976 hsa-miR-198 hsa-miR-199a-3p hsa-miR-199b-3p hsa-miR-19a-3p
hsa-miR-19b-3p hsa-miR-200a-3p hsa-miR-200a-5p hsa-miR-203a-3p hsa-miR-203b-3p hsa-miR-206 hsa-miR-208a-5p hsa-miR-208b-5p hsa-miR-20a-5p hsa-miR-20b-5p hsa-miR-2110 hsa-miR-2113 hsa-miR-2115-3p hsa-miR-214-3p hsa-miR-215-3p hsa-miR-215-5p hsa-miR-216a-3p hsa-miR-216b-3p hsa-miR-216b-5p hsa-miR-218-2-3p hsa-miR-218-5p hsa-miR-219a-2-3p hsa-miR-219b-3p hsa-miR-22-5p hsa-miR-221-3p
hsa-miR-221-5p hsa-miR-222-3p hsa-miR-223-3p hsa-miR-223-5p hsa-miR-2278 hsa-miR-23a-3p hsa-miR-23b-3p hsa-miR-24-3p hsa-miR-2467-3p hsa-miR-25-3p hsa-miR-25-5p hsa-miR-26a-5p hsa-miR-26b-5p hsa-miR-27b-5p hsa-miR-28-5p hsa-miR-29a-3p hsa-miR-29b-1-5p hsa-miR-29b-2-5p hsa-miR-301a-3p hsa-miR-301b-3p hsa-miR-302a-3p hsa-miR-302b-3p hsa-miR-302c-3p hsa-miR-302d-3p hsa-miR-302e
hsa-miR-302f hsa-miR-3064-5p hsa-miR-30a-5p hsa-miR-30b-3p hsa-miR-30b-5p hsa-miR-30c-1-3p hsa-miR-30c-2-3p hsa-miR-30c-5p hsa-miR-30d-5p hsa-miR-30e-5p hsa-miR-31-3p hsa-miR-31-5p hsa-miR-3118 hsa-miR-3122 hsa-miR-3123 hsa-miR-3124-3p hsa-miR-3125 hsa-miR-3127-3p hsa-miR-3129-5p hsa-miR-3133 hsa-miR-3135b hsa-miR-3136-3p hsa-miR-3136-5p hsa-miR-3137 hsa-miR-3144-3p
hsa-miR-3148 hsa-miR-3149 hsa-miR-3150a-3p hsa-miR-3150b-3p hsa-miR-3155a hsa-miR-3155b hsa-miR-3157-3p hsa-miR-3157-5p hsa-miR-3162-3p hsa-miR-3164 hsa-miR-3169 hsa-miR-3173-5p hsa-miR-3178 hsa-miR-3183 hsa-miR-3185 hsa-miR-3190-5p hsa-miR-3191-5p hsa-miR-3194-3p hsa-miR-32-5p hsa-miR-320a-3p hsa-miR-320b hsa-miR-323a-3p hsa-miR-324-3p hsa-miR-324-5p hsa-miR-326
hsa-miR-329-3p hsa-miR-330-5p hsa-miR-331-3p hsa-miR-335-5p hsa-miR-339-5p hsa-miR-33a-3p hsa-miR-340-5p hsa-miR-342-3p hsa-miR-34a-3p hsa-miR-34a-5p hsa-miR-34b-5p hsa-miR-34c-3p hsa-miR-3605-5p hsa-miR-3609 hsa-miR-361-5p hsa-miR-3612 hsa-miR-3613-5p hsa-miR-3614-3p hsa-miR-3616-5p hsa-miR-362-3p hsa-miR-3646 hsa-miR-3652 hsa-miR-3658 hsa-miR-3663-3p hsa-miR-3666
hsa-miR-367-5p hsa-miR-3671 hsa-miR-3674 hsa-miR-3681-3p hsa-miR-3688-5p hsa-miR-3689a-3p hsa-miR-3689a-5p hsa-miR-3689b-3p hsa-miR-3689b-5p hsa-miR-3689c hsa-miR-3689e hsa-miR-3689f hsa-miR-3691-3p hsa-miR-370-3p hsa-miR-371a-5p hsa-miR-371b-3p hsa-miR-371b-5p hsa-miR-372-3p hsa-miR-372-5p hsa-miR-373-3p hsa-miR-373-5p hsa-miR-374a-5p hsa-miR-375-3p hsa-miR-376a-2-5p hsa-miR-376a-3p
hsa-miR-376c-3p hsa-miR-377-3p hsa-miR-377-5p hsa-miR-378a-3p hsa-miR-378a-5p hsa-miR-383-3p hsa-miR-383-5p hsa-miR-3910 hsa-miR-3913-5p hsa-miR-3916 hsa-miR-3922-5p hsa-miR-3925-3p hsa-miR-3926 hsa-miR-3927-3p hsa-miR-3927-5p hsa-miR-3928-3p hsa-miR-3929 hsa-miR-3934-3p hsa-miR-3936 hsa-miR-3941 hsa-miR-3942-3p hsa-miR-3973 hsa-miR-3977 hsa-miR-409-5p hsa-miR-410-3p
hsa-miR-412-3p hsa-miR-421 hsa-miR-423-3p hsa-miR-424-5p hsa-miR-4252 hsa-miR-4253 hsa-miR-4255 hsa-miR-4257 hsa-miR-4261 hsa-miR-4262 hsa-miR-4265 hsa-miR-4270 hsa-miR-4271 hsa-miR-4275 hsa-miR-4276 hsa-miR-4279 hsa-miR-4284 hsa-miR-4286 hsa-miR-4287 hsa-miR-4295 hsa-miR-4296 hsa-miR-4297 hsa-miR-4299 hsa-miR-4301 hsa-miR-4311
hsa-miR-432-5p hsa-miR-4322 hsa-miR-4324 hsa-miR-4330 hsa-miR-4420 hsa-miR-4421 hsa-miR-4430 hsa-miR-4433a-3p hsa-miR-4438 hsa-miR-4439 hsa-miR-4441 hsa-miR-4444 hsa-miR-4451 hsa-miR-4452 hsa-miR-4454 hsa-miR-4457 hsa-miR-4458 hsa-miR-4466 hsa-miR-4469 hsa-miR-4474-3p hsa-miR-4477a hsa-miR-4478 hsa-miR-4481 hsa-miR-4484 hsa-miR-449b-3p
hsa-miR-4500 hsa-miR-4501 hsa-miR-4505 hsa-miR-4509 hsa-miR-450a-1-3p hsa-miR-450a-2-3p hsa-miR-4513 hsa-miR-4514 hsa-miR-4517 hsa-miR-451a hsa-miR-4524a-3p hsa-miR-4524a-5p hsa-miR-4524b-5p hsa-miR-4528 hsa-miR-4537 hsa-miR-454-3p hsa-miR-454-5p hsa-miR-455-3p hsa-miR-4635 hsa-miR-4638-5p hsa-miR-4639-3p hsa-miR-4640-5p hsa-miR-4641 hsa-miR-4642 hsa-miR-4643
hsa-miR-4649-3p hsa-miR-4650-5p hsa-miR-4652-3p hsa-miR-466 hsa-miR-4667-3p hsa-miR-4668-5p hsa-miR-4675 hsa-miR-4682 hsa-miR-4683 hsa-miR-4684-5p hsa-miR-4685-3p hsa-miR-4689 hsa-miR-4691-3p hsa-miR-4691-5p hsa-miR-4692 hsa-miR-4693-3p hsa-miR-4693-5p hsa-miR-4695-3p hsa-miR-4695-5p hsa-miR-4701-3p hsa-miR-4703-3p hsa-miR-4708-5p hsa-miR-4709-3p hsa-miR-4711-5p hsa-miR-4712-3p
hsa-miR-4712-5p hsa-miR-4715-3p hsa-miR-4719 hsa-miR-4722-3p hsa-miR-4722-5p hsa-miR-4723-3p hsa-miR-4723-5p hsa-miR-4725-3p hsa-miR-4726-3p hsa-miR-4726-5p hsa-miR-4728-3p hsa-miR-4728-5p hsa-miR-4731-5p hsa-miR-4732-5p hsa-miR-4735-3p hsa-miR-4739 hsa-miR-4741 hsa-miR-4745-5p hsa-miR-4747-3p hsa-miR-4756-5p hsa-miR-4761-3p hsa-miR-4762-5p hsa-miR-4763-3p hsa-miR-4765 hsa-miR-4768-3p
hsa-miR-4770 hsa-miR-4778-3p hsa-miR-4778-5p hsa-miR-4784 hsa-miR-4786-5p hsa-miR-4789-3p hsa-miR-4789-5p hsa-miR-4793-3p hsa-miR-4794 hsa-miR-4795-3p hsa-miR-4795-5p hsa-miR-4796-3p hsa-miR-4803 hsa-miR-483-5p hsa-miR-484 hsa-miR-485-5p hsa-miR-487a-3p hsa-miR-490-3p hsa-miR-490-5p hsa-miR-493-3p hsa-miR-494-3p hsa-miR-495-3p hsa-miR-496 hsa-miR-497-5p hsa-miR-498-5p
hsa-miR-4999-3p hsa-miR-499a-3p hsa-miR-499b-3p hsa-miR-5000-5p hsa-miR-5003-5p hsa-miR-5007-3p hsa-miR-5008-3p hsa-miR-500b-3p hsa-miR-5010-3p hsa-miR-5011-5p hsa-miR-503-5p hsa-miR-504-3p hsa-miR-505-3p hsa-miR-506-5p hsa-miR-507 hsa-miR-508-5p hsa-miR-5089-5p hsa-miR-5100 hsa-miR-511-3p hsa-miR-512-3p hsa-miR-512-5p hsa-miR-513a-5p hsa-miR-513b-5p hsa-miR-518c-5p hsa-miR-5190
hsa-miR-5195-5p hsa-miR-5197-3p hsa-miR-519a-3p hsa-miR-519b-3p hsa-miR-519c-3p hsa-miR-519d-3p hsa-miR-520a-3p hsa-miR-520a-5p hsa-miR-520b-3p hsa-miR-520c-3p hsa-miR-520d-3p hsa-miR-520e-3p hsa-miR-520g-3p hsa-miR-520h hsa-miR-521 hsa-miR-525-5p hsa-miR-526b-3p hsa-miR-526b-5p hsa-miR-532-3p hsa-miR-539-5p hsa-miR-541-3p hsa-miR-541-5p hsa-miR-543 hsa-miR-544b hsa-miR-548a-3p
hsa-miR-548a-5p hsa-miR-548aa hsa-miR-548ab hsa-miR-548ac hsa-miR-548ad-5p hsa-miR-548ae-3p hsa-miR-548ae-5p hsa-miR-548ah-3p hsa-miR-548ah-5p hsa-miR-548aj-3p hsa-miR-548ak hsa-miR-548am-3p hsa-miR-548am-5p hsa-miR-548an hsa-miR-548ap-3p hsa-miR-548ap-5p hsa-miR-548aq-3p hsa-miR-548aq-5p hsa-miR-548ar-3p hsa-miR-548ar-5p hsa-miR-548as-3p hsa-miR-548as-5p hsa-miR-548at-3p hsa-miR-548au-5p hsa-miR-548av-3p
hsa-miR-548ay-3p hsa-miR-548ay-5p hsa-miR-548az-3p hsa-miR-548az-5p hsa-miR-548b-5p hsa-miR-548bb-3p hsa-miR-548bb-5p hsa-miR-548c-3p hsa-miR-548c-5p hsa-miR-548d-3p hsa-miR-548d-5p hsa-miR-548e-3p hsa-miR-548e-5p hsa-miR-548f-3p hsa-miR-548h-3p hsa-miR-548h-5p hsa-miR-548i hsa-miR-548j-3p hsa-miR-548j-5p hsa-miR-548l hsa-miR-548m hsa-miR-548n hsa-miR-548o-5p hsa-miR-548s hsa-miR-548t-3p
hsa-miR-548t-5p hsa-miR-548u hsa-miR-548v hsa-miR-548w hsa-miR-548x-3p hsa-miR-548y hsa-miR-548z hsa-miR-550a-3p hsa-miR-555 hsa-miR-556-5p hsa-miR-557 hsa-miR-5580-3p hsa-miR-5581-5p hsa-miR-5582-5p hsa-miR-5585-5p hsa-miR-5586-3p hsa-miR-5589-5p hsa-miR-559 hsa-miR-5590-3p hsa-miR-561-5p hsa-miR-5680 hsa-miR-5688 hsa-miR-5691 hsa-miR-5692a hsa-miR-5693
hsa-miR-5698 hsa-miR-5699-3p hsa-miR-570-3p hsa-miR-5700 hsa-miR-572 hsa-miR-573 hsa-miR-577 hsa-miR-5787 hsa-miR-584-5p hsa-miR-585-3p hsa-miR-586 hsa-miR-593-3p hsa-miR-598-3p hsa-miR-602 hsa-miR-603 hsa-miR-607 hsa-miR-6073 hsa-miR-6077 hsa-miR-6085 hsa-miR-6086 hsa-miR-6088 hsa-miR-6089 hsa-miR-6124 hsa-miR-6128 hsa-miR-613
hsa-miR-6134 hsa-miR-615-3p hsa-miR-616-5p hsa-miR-619-5p hsa-miR-623 hsa-miR-624-3p hsa-miR-625-3p hsa-miR-635 hsa-miR-636 hsa-miR-646 hsa-miR-647 hsa-miR-649 hsa-miR-6499-3p hsa-miR-6499-5p hsa-miR-650 hsa-miR-6504-3p hsa-miR-6504-5p hsa-miR-6505-5p hsa-miR-6506-5p hsa-miR-6507-5p hsa-miR-6508-3p hsa-miR-6510-5p hsa-miR-6511a-5p hsa-miR-6512-3p hsa-miR-6513-5p
hsa-miR-6516-5p hsa-miR-652-3p hsa-miR-653-3p hsa-miR-653-5p hsa-miR-654-5p hsa-miR-658 hsa-miR-659-3p hsa-miR-660-3p hsa-miR-660-5p hsa-miR-661 hsa-miR-664a-5p hsa-miR-665 hsa-miR-668-3p hsa-miR-670-3p hsa-miR-670-5p hsa-miR-6720-5p hsa-miR-6722-3p hsa-miR-6727-3p hsa-miR-6731-5p hsa-miR-6732-3p hsa-miR-6733-3p hsa-miR-6734-3p hsa-miR-6736-5p hsa-miR-6737-3p hsa-miR-6741-3p
hsa-miR-6742-3p hsa-miR-6746-5p hsa-miR-6748-5p hsa-miR-675-5p hsa-miR-6752-3p hsa-miR-6754-3p hsa-miR-6754-5p hsa-miR-6756-3p hsa-miR-6757-5p hsa-miR-6758-5p hsa-miR-6759-3p hsa-miR-6759-5p hsa-miR-676-5p hsa-miR-6763-5p hsa-miR-6764-3p hsa-miR-6764-5p hsa-miR-6768-3p hsa-miR-6769b-3p hsa-miR-6771-3p hsa-miR-6771-5p hsa-miR-6773-3p hsa-miR-6774-5p hsa-miR-6775-3p hsa-miR-6776-5p hsa-miR-6777-3p
hsa-miR-6779-5p hsa-miR-6780a-5p hsa-miR-6780b-5p hsa-miR-6785-5p hsa-miR-6786-3p hsa-miR-6788-5p hsa-miR-6789-3p hsa-miR-6791-3p hsa-miR-6792-3p hsa-miR-6793-3p hsa-miR-6793-5p hsa-miR-6795-5p hsa-miR-6796-5p hsa-miR-6799-3p hsa-miR-6799-5p hsa-miR-6804-5p hsa-miR-6805-3p hsa-miR-6807-5p hsa-miR-6808-3p hsa-miR-6808-5p hsa-miR-6810-5p hsa-miR-6813-5p hsa-miR-6814-5p hsa-miR-6817-3p hsa-miR-6818-3p
hsa-miR-6820-3p hsa-miR-6822-3p hsa-miR-6824-3p hsa-miR-6825-5p hsa-miR-6829-3p hsa-miR-6830-5p hsa-miR-6831-5p hsa-miR-6835-3p hsa-miR-6837-3p hsa-miR-6838-5p hsa-miR-6840-3p hsa-miR-6842-3p hsa-miR-6844 hsa-miR-6845-3p hsa-miR-6846-3p hsa-miR-6849-3p hsa-miR-6853-5p hsa-miR-6855-3p hsa-miR-6856-5p hsa-miR-6857-3p hsa-miR-6857-5p hsa-miR-6858-5p hsa-miR-6859-3p hsa-miR-6859-5p hsa-miR-6862-5p
hsa-miR-6867-3p hsa-miR-6867-5p hsa-miR-6868-5p hsa-miR-6869-5p hsa-miR-6870-5p hsa-miR-6873-3p hsa-miR-6873-5p hsa-miR-6879-3p hsa-miR-6883-3p hsa-miR-6883-5p hsa-miR-6884-5p hsa-miR-6887-3p hsa-miR-6887-5p hsa-miR-6888-5p hsa-miR-6892-3p hsa-miR-6893-3p hsa-miR-6893-5p hsa-miR-6894-5p hsa-miR-6895-3p hsa-miR-7-1-3p hsa-miR-7-2-3p hsa-miR-7-5p hsa-miR-7106-5p hsa-miR-7108-5p hsa-miR-7110-3p
hsa-miR-7111-3p hsa-miR-7111-5p hsa-miR-7113-3p hsa-miR-7151-3p hsa-miR-7152-3p hsa-miR-7155-3p hsa-miR-7157-3p hsa-miR-7158-3p hsa-miR-7160-5p hsa-miR-7161-5p hsa-miR-7162-3p hsa-miR-744-5p hsa-miR-758-5p hsa-miR-760 hsa-miR-766-3p hsa-miR-769-5p hsa-miR-770-5p hsa-miR-7703 hsa-miR-7846-3p hsa-miR-7849-3p hsa-miR-7854-3p hsa-miR-7973 hsa-miR-7977 hsa-miR-802 hsa-miR-8057
hsa-miR-8062 hsa-miR-8066 hsa-miR-8068 hsa-miR-8070 hsa-miR-8073 hsa-miR-8075 hsa-miR-8077 hsa-miR-8079 hsa-miR-8080 hsa-miR-8084 hsa-miR-8085 hsa-miR-8087 hsa-miR-8485 hsa-miR-875-3p hsa-miR-875-5p hsa-miR-877-3p hsa-miR-885-5p hsa-miR-887-5p hsa-miR-889-5p hsa-miR-891a-3p hsa-miR-892c-5p hsa-miR-9-3p hsa-miR-92a-2-5p hsa-miR-92a-3p hsa-miR-92b-3p
hsa-miR-93-5p hsa-miR-935 hsa-miR-940 hsa-miR-942-5p hsa-miR-96-5p hsa-miR-98-5p
